Organism: Homo sapiens
Source: MSigDB 2026.2.Hs, GO biological process

Members (8):
SLC26A7, ANO1, SLC26A4, SLC5A8, KCNQ1, SLC5A5, MFSD8, SLC5A6

Gene list: GOBP_IODIDE_TRANSPORT
iodide transport
Exact source: GO:0015705
